# Macrocephaly Mesodermal Hamartoma Spectrum

Organism: Rattus norvegicus
Source: Rat Genome Database disease ontology annotations
Evidence codes: ISO sequence orthology

Genes annotated directly (1):
- Akt1 (AKT serine/threonine kinase 1): ISO from ClinVar PMID:17576681

Identifier: DOID:9006361
Synonyms: Elattoproteus syndrome; Hemihypertrophy and macrocephaly; partial gigantism of hands and feet, nevi, hemihypertrophy, and macrocephaly; partial gigantism of hands and feet, nevi, hemihypertrophy, macrocephaly
Parent terms: is a Proteus syndrome
